PMC3443208 F4
Homo sapiens, Enrichr library PFOCR Pathways 2023

Study: PMC3443208
Set type: genes read from a pathway figure of a published paper
Resource: https://pfocr.wikipathways.org/

Genes (33):
- CCND1 (cyclin D1)
- VASN (vasorin)
- ESRRG (estrogen related receptor gamma)
- KLHL20 (kelch like family member 20)
- GALNT7 (polypeptide N-acetylgalactosaminyltransferase 7)
- PNP2
- CCN2 (cellular communication network factor 2)
- MAPK7 (mitogen-activated protein kinase 7)
- BMPR2 (bone morphogenetic protein receptor type 2)
- AKT1 (AKT serine/threonine kinase 1)
- EPHA2 (EPH receptor A2)
- NAPG (NSF attachment protein gamma)
- EPOR (erythropoietin receptor)
- POR (cytochrome p450 oxidoreductase)
- AKTIP (AKT interacting protein)
- KLF15 (KLF transcription factor 15)
- CCNO (cyclin O)
- TNFAIP2 (TNF alpha induced protein 2)
- TNFSF12 (TNF superfamily member 12)
- ZEB1 (zinc finger E-box binding homeobox 1)
- AIP (AHR interacting HSP90 co-chaperone)
- BAMBI (BMP and activin membrane bound inhibitor)
- PNP (purine nucleoside phosphorylase)
- LATS2 (large tumor suppressor kinase 2)
- MYLIP (myosin regulatory light chain interacting protein)
- ADPGK (ADP dependent glucokinase)
- HIPK3 (homeodomain interacting protein kinase 3)
- FGF16 (fibroblast growth factor 16)
- WDR37 (WD repeat domain 37)
- NPR3 (natriuretic peptide receptor 3)
- KRT16 (keratin 16)
- EPCAM (epithelial cell adhesion molecule)
- HSF2 (heat shock transcription factor 2)
